Organism: Homo sapiens
Source: Gene Ontology annotations
Aspect: molecular function
Evidence codes: IBA biological aspect of ancestor; IDA direct assay; IEA electronic annotation; IMP mutant phenotype; ISS sequence or structural similarity; TAS traceable author statement

Genes annotated directly (7):
- SLC26A2 (solute carrier family 26 member 2): enables, IMP PMID:7923357; TAS; IBA; IEA
- SLC26A8 (solute carrier family 26 member 8): enables, IDA PMID:11834742; IBA
- SLC26A6 (solute carrier family 26 member 6): enables, IDA PMID:12444019; IBA
- SLC26A11 (solute carrier family 26 member 11): enables, TAS; IBA
- SLC26A1 (solute carrier family 26 member 1): enables, TAS; ISS; IBA; IEA
- SLC26A4 (solute carrier family 26 member 4): enables, TAS PMID:9398842; IBA
- SLC26A7 (solute carrier family 26 member 7): enables, IDA PMID:11834742; IBA

Genes annotated directly: enables, IBA (5):
SLC26A9 SLC25A10 SLC26A3 SLC26A5 SLC26A10P

Further genes annotated to more specific terms (3):
SLC13A1 SLC13A4 UCP2

GO term: sulfate transmembrane transporter activity
Enables the transfer of sulfate ions, SO4(2-), from one side of a membrane to the other.
Identifier: GO:0015116
Synonyms: sulphate transporter activity
Parent terms: is a sulfur compound transmembrane transporter activity
Child terms with annotated genes: secondary active sulfate transmembrane transporter activity (11)
